# Small placenta

Organism: Homo sapiens
Source: Human Phenotype Ontology gene annotations

Reduced size of the placenta.

Genes with this phenotype in their diseases (9):
- CDKN1C (cyclin dependent kinase inhibitor 1C): Silver-Russell syndrome due to a point mutation (ORPHA:397590, occasional)
- HMGA2 (high mobility group AT-hook 2): Silver-Russell syndrome due to a point mutation (ORPHA:397590, occasional)
- IGF1 (insulin like growth factor 1): Growth delay due to insulin-like growth factor type 1 deficiency (ORPHA:73272, frequent)
- IGF2 (insulin like growth factor 2): Silver-Russell syndrome due to a point mutation (ORPHA:397590, occasional)
- LMNA (lamin A/C): Restrictive dermopathy (ORPHA:1662, very frequent)
- MUSK (muscle associated receptor tyrosine kinase): fetal akinesia deformation sequence 1 (OMIM:208150)
- PHGDH (phosphoglycerate dehydrogenase): Neu-Laxova syndrome 1 (OMIM:256520)
- PLAG1 (PLAG1 zinc finger): Silver-Russell syndrome due to a point mutation (ORPHA:397590, occasional)
- ZMPSTE24 (zinc metallopeptidase STE24): Restrictive dermopathy (ORPHA:1662, very frequent)

Identifier: HP:0006266
Parent terms: is a Abnormal placental size
